Oligodendrocyte, Blood vessel
Homo sapiens, CellMarker 2.0

Cell Ontology: CL:0000128
Papers: Vascularized human cortical organoids (vOrganoids) model cortical development in vivo. PLoS biology 2020 (PMID 32401820)
Tissue: Blood vessel
Condition: normal

Marker genes (1):
- OLIG1 (oligodendrocyte transcription factor 1): experiment (PMID 32401820)
